Organism: Homo sapiens
Source: Harmonizome dataset Pathway Commons Protein-Protein Interactions
Set type: interacting protein
Association: protein-protein associations from low-throughput or high-throughput protein-protein interaction data
Measurement: association by data aggregation

Genes (2):
SYK, ZAP70

Set: NFAM1
NFAT activating protein with ITAM motif 1. The protein encoded by this gene is a type I membrane receptor that activates cytokine gene promoters such as the IL-13 and TNF-alpha promoters. The encoded protein contains an immunoreceptor tyrosine-based activation motif (ITAM) and is thought to regulate the signaling and development of B-cells. [provided by RefSeq, Jul 2008] (NCBI Entrez Gene Database, 150372)
Link: http://www.ncbi.nlm.nih.gov/gene/150372
